Phenotype: edematous foregut
Species: Xenopus laevis
Database: Xenbase phenotype annotations
Description: Abnormal accumulation of fluid in foregut.
Identifier: XPO:0141834
Synonyms: edema in foregut; oedema in foregut

Genes whose perturbation gives this phenotype (2):
- dnmbp.L (dynamin binding protein L homeolog): CRISPR PMID:30863317
- dnmbp.S (dynamin binding protein S homeolog): CRISPR PMID:30863317
